Methanococcus voltae: curated Gene Ontology annotations
Source: UniProt-GOA
Evidence codes: IDA direct assay; IMP mutant phenotype; IPI physical interaction; ISS sequence or structural similarity

archaeal-type flagellum (cellular component, GO:0097589)
- flaH (Archaeal flagellar ATP-binding protein FlaH): located in, ISS

cytoplasm (cellular component, GO:0005737)
- mcrA (Methyl-coenzyme M reductase subunit alpha): located in, ISS
- glnA (Glutamine synthetase): located in, ISS
- mcrG (Methyl-coenzyme M reductase subunit gamma): located in, ISS
- mcrB (Methyl-coenzyme M reductase subunit beta): located in, ISS

coenzyme-B sulfoethylthiotransferase activity (molecular function, GO:0050524)
- mcrA: enables, ISS
- mcrG: enables, ISS
- mcrB: enables, ISS

dolichyl-phosphate alpha-N-acetylglucosaminyltransferase activity (molecular function, GO:0004166)
- aglK (UDP-N-acetylglucosamine--dolichyl-phosphate N-acetylglucosaminyltransferase): enables, IDA PMID:23624439

glutamine synthetase activity (molecular function, GO:0004356)
- glnA: enables, ISS

glycosyltransferase activity (molecular function, GO:0016757)
- aglB (Dolichyl-phosphooligosaccharide-protein glycotransferase): enables, IDA PMID:23624439

hexosyltransferase activity (molecular function, GO:0016758)
- aglC (Dolichyl N-acetyl-alpha-D-glucosaminyl phosphate 3-beta-D-2,3-diacetamido-2,3-dideoxy-beta-D-glucuronosyltransferase): enables, IDA PMID:23624439

identical protein binding (molecular function, GO:0042802)
- radA (DNA repair and recombination protein RadA): enables, IPI with UniProtKB:O73948 PMID:16765891

N-glycan processing (biological process, GO:0006491)
- aglC: involved in, IDA PMID:23624439; involved in, IMP PMID:18978056
- aglK: involved in, IDA PMID:23624439; involved in, IMP PMID:18978056

S-layer organization (biological process, GO:0045232)
- aglB: involved in, IMP PMID:16824110
